Gene set: BL5346 (PTPN12)
Species: Homo sapiens
Database: Harmonizome dataset NURSA Protein Complexes
Set type: protein complex
Association: protein-protein complex associations by identification of protein in complex recovered using IP-MS
Measurement: protein complex by immuno-precipitation followed by mass spectrometry

Genes (65):
- TUBB6 (tubulin beta 6 class V)
- DDX3Y (DEAD-box helicase 3 Y-linked)
- PARP1 (poly(ADP-ribose) polymerase 1)
- CKAP5 (cytoskeleton associated protein 5)
- TUBB2A (tubulin beta 2A class IIa)
- TFE3 (transcription factor binding to IGHM enhancer 3)
- EIF4A1 (eukaryotic translation initiation factor 4A1)
- MYH9 (myosin heavy chain 9)
- TRIP13 (thyroid hormone receptor interactor 13)
- HSPA1B (heat shock protein family A (Hsp70) member 1B)
- UBQLN1 (ubiquilin 1)
- VIM (vimentin)
- RUVBL1 (RuvB like AAA ATPase 1)
- RBBP4 (RB binding protein 4, chromatin remodeling factor)
- TMEM102 (transmembrane protein 102)
- HSPA2 (heat shock protein family A (Hsp70) member 2)
- CPSF6 (cleavage and polyadenylation specific factor 6)
- NFYA (nuclear transcription factor Y subunit alpha)
- PTPN12 (protein tyrosine phosphatase non-receptor type 12)
- DNM1L (dynamin 1L)
- EEF1A2 (eukaryotic translation elongation factor 1 alpha 2)
- RUVBL2 (RuvB like AAA ATPase 2)
- HSPB1 (heat shock protein family B (small) member 1)
- HSPA1A (heat shock protein family A (Hsp70) member 1A)
- TUBA3E (tubulin alpha 3e)
- TTN (titin)
- HSP90AA1 (heat shock protein 90 alpha family class A member 1)
- PCBP2 (poly(rC) binding protein 2)
- TOP2A (DNA topoisomerase II alpha)
- SEPTIN7 (septin 7)
- TUBB4B (tubulin beta 4B class IVb)
- PCNX1 (pecanex 1)
- EEF1A1 (eukaryotic translation elongation factor 1 alpha 1)
- CENPT (centromere protein T)
- RPL10A (ribosomal protein L10a)
- DSP (desmoplakin)
- PCBP1 (poly(rC) binding protein 1)
- MAD1L1 (mitotic arrest deficient 1 like 1)
- LMNA (lamin A/C)
- HNRNPU (heterogeneous nuclear ribonucleoprotein U)
- GTF2I (general transcription factor IIi)
- HSPA8 (heat shock protein family A (Hsp70) member 8)
- TUBA4A (tubulin alpha 4a)
- TUBA1C (tubulin alpha 1c)
- LYZ (lysozyme)
- ACTB (actin beta)
- DEAF1 (DEAF1 transcription factor)
- HNRNPK (heterogeneous nuclear ribonucleoprotein K)
- KIF11 (kinesin family member 11)
- TUBB (tubulin beta class I)
- RFC2 (replication factor C subunit 2)
- OSBPL3 (oxysterol binding protein like 3)
- NUCLEOLIN (nucleolin multifunctional protein)
- PTBP3 (polypyrimidine tract binding protein 3)
- CORO1C (coronin 1C)
- CDC42BPA (CDC42 binding protein kinase alpha)
- HSPA6 (heat shock protein family A (Hsp70) member 6)
- RPS4X (ribosomal protein S4 X-linked)
- RAB3IP (RAB3A interacting protein)
- WDHD1 (WD repeat and HMG-box DNA binding protein 1)
- EIF1B (eukaryotic translation initiation factor 1B)
- DDX39A (DExD-box helicase 39A)
- RPL8 (ribosomal protein L8)
- HSP90AB1 (heat shock protein 90 alpha family class B member 1)
- HSPA5 (heat shock protein family A (Hsp70) member 5)
